Gene set: Spastic paraparesis
Species: Homo sapiens
Database: Enrichr library Rare Diseases AutoRIF Gene Lists
Set type: genes associated with a disease
Resource: https://amp.pharm.mssm.edu/geneshot/

Genes (135):
- SRI (sorcin)
- CDK4 (cyclin dependent kinase 4)
- AMN (amnion associated transmembrane protein)
- CXCL9 (C-X-C motif chemokine ligand 9)
- PRKN (parkin RBR E3 ubiquitin protein ligase)
- COIL (coilin)
- CCL5 (C-C motif chemokine ligand 5)
- ICAM1 (intercellular adhesion molecule 1)
- HLA-A (major histocompatibility complex, class I, A)
- CIC (capicua transcriptional repressor)
- TG (thyroglobulin)
- KIT (KIT proto-oncogene, receptor tyrosine kinase)
- CDK2 (cyclin dependent kinase 2)
- OLAH (oleoyl-ACP hydrolase)
- MSC (musculin)
- GAA (alpha glucosidase)
- POLE (DNA polymerase epsilon, catalytic subunit)
- PLP1 (proteolipid protein 1)
- KIF5A (kinesin family member 5A)
- SQSTM1 (sequestosome 1)
- REEP1 (receptor accessory protein 1)
- HP (haptoglobin)
- FASLG (Fas ligand)
- GJA1 (gap junction protein alpha 1)
- CD34 (CD34 molecule)
- CD40 (CD40 molecule)
- CD28 (CD28 molecule)
- MTHFR (methylenetetrahydrofolate reductase)
- PML (PML nuclear body scaffold)
- MBP (myelin basic protein)
- CD14 (CD14 molecule)
- MARS1 (methionyl-tRNA synthetase 1)
- LPA (lipoprotein(a))
- KIF1A (kinesin family member 1A)
- GSS (glutathione synthetase)
- ATL1 (atlastin GTPase 1)
- AQP4 (aquaporin 4)
- UBC (ubiquitin C)
- ABO (ABO, alpha 1-3-N-acetylgalactosaminyltransferase and alpha 1-3-galactosyltransferase)
- CASP3 (caspase 3)
- TAX1BP1 (Tax1 binding protein 1)
- CCL3 (C-C motif chemokine ligand 3)
- SPAST (spastin)
- C2 (complement C2)
- CCR5 (C-C motif chemokine receptor 5)
- CD69 (CD69 molecule)
- GFAP (glial fibrillary acidic protein)
- PSEN2 (presenilin 2)
- MOS (MOS proto-oncogene, serine/threonine kinase)
- FAS (Fas cell surface death receptor)
- IL15 (interleukin 15)
- IKBKB (inhibitor of nuclear factor kappa B kinase subunit beta)
- CD19 (CD19 molecule)
- PTH (parathyroid hormone)
- CD4 (CD4 molecule)
- ABR (ABR activator of RhoGEF and GTPase)
- CYP27A1 (cytochrome P450 family 27 subfamily A member 1)
- HBZ (hemoglobin subunit zeta)
- ABCD1 (ATP binding cassette subfamily D member 1)
- HLA-B (major histocompatibility complex, class I, B)
- IL17C (interleukin 17C)
- MAL (mal, T cell differentiation protein (MAL blood group))
- APP (amyloid beta precursor protein)
- CPM (carboxypeptidase M)
- BSCL2 (BSCL2 lipid droplet biogenesis associated, seipin)
- LTB (lymphotoxin beta)
- CCL2 (C-C motif chemokine ligand 2)
- POMC (proopiomelanocortin)
- CD68 (CD68 molecule)
- STH (saitohin)
- SPG11 (SPG11 vesicle trafficking associated, spatacsin)
- VCAM1 (vascular cell adhesion molecule 1)
- OPA1 (OPA1 mitochondrial dynamin like GTPase)
- TECPR2 (tectonin beta-propeller repeat containing 2)
- CD1A (CD1a molecule)
- CA2 (carbonic anhydrase 2)
- MIP (major intrinsic protein of lens fiber)
- CD38 (CD38 molecule)
- TNF (tumor necrosis factor)
- L1CAM (L1 cell adhesion molecule)
- CD86 (CD86 molecule)
- CXCL10 (C-X-C motif chemokine ligand 10)
- PDCD1 (programmed cell death 1)
- IL10 (interleukin 10)
- DR1 (down-regulator of transcription 1)
- ZFYVE26 (zinc finger FYVE-type containing 26)
- SPG7 (SPG7 matrix AAA peptidase subunit, paraplegin)
- HLA-C (major histocompatibility complex, class I, C)
- STAT1 (signal transducer and activator of transcription 1)
- MAP1LC3B (microtubule associated protein 1 light chain 3 beta)
- CCR6 (C-C motif chemokine receptor 6)
- FOS (Fos proto-oncogene, AP-1 transcription factor subunit)
- SSB (small RNA binding exonuclease protection factor La)
- CTLA4 (cytotoxic T-lymphocyte associated protein 4)
- HNRNPA2B1 (heterogeneous nuclear ribonucleoprotein A2/B1)
- SP1 (Sp1 transcription factor)
- TAT (tyrosine aminotransferase)
- C6 (complement C6)
- MYC (MYC proto-oncogene, bHLH transcription factor)
- NES (nestin)
- GAN (gigaxonin)
- MECP2 (methyl-CpG binding protein 2)
- BECN1 (beclin 1)
- BAD (BCL2 associated agonist of cell death)
- C7 (complement C7)
- STS (steroid sulfatase)
- NIPA1 (NIPA magnesium transporter 1)
- SPG21 (SPG21 abhydrolase domain containing, maspardin)
- CCR4 (C-C motif chemokine receptor 4)
- CD27 (CD27 molecule)
- PRNP (prion protein (Kanno blood group))
- HLA-DRB1 (major histocompatibility complex, class II, DR beta 1)
- REL (REL proto-oncogene, NF-kB subunit)
- FA2H (fatty acid 2-hydroxylase)
- GALC (galactosylceramidase)
- SCD (stearoyl-CoA desaturase)
- OPA3 (outer mitochondrial membrane lipid metabolism regulator OPA3)
- PSEN1 (presenilin 1)
- C5 (complement C5)
- SLC2A1 (solute carrier family 2 member 1)
- CD80 (CD80 molecule)
- FES (FES proto-oncogene, tyrosine kinase)
- FOXP3 (forkhead box P3)
- C3 (complement C3)
- ARG1 (arginase 1)
- MTRFR (mitochondrial translation release factor in rescue)
- SPART (spartin)
- APOE (apolipoprotein E)
- CX3CR1 (C-X3-C motif chemokine receptor 1)
- MKI67 (marker of proliferation Ki-67)
- PIP (prolactin induced protein)
- CXCR3 (C-X-C motif chemokine receptor 3)
- GAL (galanin and GMAP prepropeptide)
- CD2 (CD2 molecule)
- CYP7B1 (cytochrome P450 family 7 subfamily B member 1)
